# prostatic hypertrophy

Organism: Rattus norvegicus
Source: Alliance of Genome Resources disease annotations
Evidence codes: IDA direct assay; IEA electronic annotation; IEP expression pattern; IMP mutant phenotype

Increase in constituent cells in the PROSTATE, leading to enlargement of the organ (hypertrophy) and adverse impact on the lower urinary tract function. This can be caused by increased rate of cell proliferation, reduced rate of cell death, or both.

Associated genes (28):
- Ar (androgen receptor): implicated, IMP PMID:24872436; IMP PMID:22430536
- Bad (BCL2-associated agonist of cell death): marker via orthology, IEA based on BAD (Hsa)
- Casp1 (caspase 1): marker via orthology, IEA based on CASP1 (Hsa)
- Casp6 (caspase 6): marker via orthology, IEA based on CASP6 (Hsa)
- Cdk4 (cyclin-dependent kinase 4): marker, IEP PMID:17962342
- Cftr (CF transmembrane conductance regulator): marker via orthology, IEA based on CFTR (Hsa)
- Clu (clusterin): marker, IEP PMID:19443575
- Esr1 (estrogen receptor 1): implicated, IMP PMID:24872436
- Fadd (Fas associated via death domain): implicated, IDA PMID:27441629
- Fgf7 (fibroblast growth factor 7): marker via orthology, IEA based on FGF7 (Hsa)
- Fgf8 (fibroblast growth factor 8): marker via orthology, IEA based on FGF8 (Hsa)
- Ghrh (growth hormone releasing hormone): implicated, IMP PMID:22341819; IMP PMID:21321192
- Gnrh1 (gonadotropin releasing hormone 1): implicated, IMP PMID:22341819
- Gstp1 (glutathione S-transferase pi 1): marker, IEP PMID:24205794
- Igf1r (insulin-like growth factor 1 receptor): marker via orthology, IEA based on IGF1R (Hsa)
- Il13 (interleukin 13): marker, IEP PMID:20945403
- Il3 (interleukin 3): marker, IEP PMID:20945403
- Il5 (interleukin 5): marker, IEP PMID:20945403
- Kdr (kinase insert domain receptor): marker, IEP PMID:15999482
- Myc (MYC proto-oncogene, bHLH transcription factor): implicated, IDA PMID:22684563
- Nme2 (NME/NM23 nucleoside diphosphate kinase 2): marker via orthology, IEA based on NME2 (Hsa)
- Nme2-ps1 (NME/NM23 nucleoside diphosphate kinase 2, pseudogene 1): marker via orthology, IEA based on NME2 (Hsa)
- Pdgfb (platelet derived growth factor subunit B): implicated via orthology, IEA based on PDGFB (Hsa)
- Pdgfd (platelet derived growth factor D): implicated via orthology, IEA based on PDGFD (Hsa)
- Ptgs2 (prostaglandin-endoperoxide synthase 2): marker via orthology, IEA based on PTGS2 (Hsa)
- Rela (RELA proto-oncogene, NF-kB subunit): marker via orthology, IEA based on RELA (Hsa)
- Srd5a1 (steroid 5 alpha-reductase 1): implicated via orthology, IEA based on SRD5A1 (Hsa)
- Tp73 (tumor protein p73): marker via orthology, IEA based on TP73 (Hsa)

Identifier: DOID:11132
Synonyms: benign prostatic hyperplasia; benign prostatic hypertrophy; prostatic hyperplasia
Parent terms: is a prostate disease
